regulation of establishment or maintenance of cell polarity (GO:0032878)
Caenorhabditis elegans, WormEnrichr library GO Biological Process GeneRIF

Set type: genes linked to the term through PubMed papers that mention both

Genes (41):
- ani-2 (Anillin-like protein 2)
- apg-1 (AP-1 complex subunit gamma)
- arx-7 (Actin-related protein 2/3 complex subunit 5)
- capg-1 (Condensin complex subunit capg-1)
- cdc-42 (Cell division control protein 42 homolog)
- cgef-1 (DH domain-containing protein)
- chin-1 (Chimerin 2)
- cls-1 (Protein CLASP-1)
- cls-2 (Protein CLASP-2;TOG domain-containing protein)
- cls-3 (Protein CLASP-3)
- dgn-1 (Dystroglycan 1)
- dlg-1 (Disks large homolog 1)
- dyn-1 (Dynamin)
- egl-17 (uncharacterized protein)
- erm-1 (Moesin/ezrin/radixin homolog 1)
- ifc-2 (IF rod domain-containing protein;Intermediate Filament, C;Intermediate filament protein ifc-2)
- kin-18 (Serine/threonine-protein kinase SULU)
- lgl-1 (Lethal giant larvae homologue 2 domain-containing protein)
- mir-58.1 (pre-microRNA mir-58.1)
- nmy-2 (Myosin-11)
- par-2 (RING-type domain-containing protein)
- par-3 (PDZ domain-containing protein;Partitioning defective protein 3)
- par-4 (Serine/threonine-protein kinase par-4)
- par-5 (14-3-3 domain-containing protein;14-3-3-like protein 1)
- par-6 (Partitioning defective protein 6)
- pkc-3 (Protein kinase C-like 3)
- plk-1 (Serine/threonine-protein kinase plk-1)
- pmk-1 (Mitogen-activated protein kinase pmk-1)
- pmk-2 (Mitogen-activated protein kinase pmk-2;mitogen-activated protein kinase)
- rab-11.1 (Ras-related protein rab-11.1)
- rab-5 (small monomeric GTPase)
- rack-1 (Small ribosomal subunit protein RACK1)
- sad-1 (Serine/threonine kinase SAD-1)
- scc-3 (Cohesin subunit scc-3)
- set-1 (Histone-lysine N-methyltransferase set-1;SET domain-containing protein)
- sptf-3 (Specificity protein transcription factor 3)
- strd-1 (STE20-related kinase adapter protein strd-1)
- unc-34 (VASP tetramerization domain-containing protein;VASP_tetra domain-containing protein;WH1 domain-containing protein)
- unc-83 (KASH domain-containing protein;Nuclear migration protein unc-83)
- vrk-1 (Serine/threonine-protein kinase VRK1)
- wapl-1 (WAPL domain-containing protein;Wings apart-like protein homolog 1)
